# schizophrenia 4

Organism: Saccharomyces cerevisiae S288C
Source: Alliance of Genome Resources disease annotations
Evidence codes: IEA electronic annotation

A schizophrenia that has material basis in an autosomal dominant mutation of the PRODH gene on chromosome 22q11.21.

Associated genes (1):
- PUT1 (proline dehydrogenase): implicated via orthology, IEA based on PRODH (Hsa)

Identifier: DOID:0070080
Synonyms: SCHIZOPHRENIA SUSCEPTIBILITY LOCUS, CHROMOSOME 22q11-RELATED; SCZD4
Parent terms: is a autosomal dominant disease; is a schizophrenia
